Blood-cd4-positive, alpha-beta t cell
Homo sapiens, Harmonizome dataset Tabula Sapiens Gene-Cell Associations

cd4-positive, alpha-beta t cell from blood associated with CL_0000624 (Tabula Sapiens)

Set type: cell type
Association: gene-cell type associations by differential expression of gene across cell types
Measurement: gene expression by RNA-seq

Genes (100):
- PPIAL4G (peptidylprolyl isomerase A like 4G)
- PCED1B (PC-esterase domain containing 1B)
- FLT3LG (fms related receptor tyrosine kinase 3 ligand)
- AIRE (autoimmune regulator)
- LTB (lymphotoxin beta)
- NELL2 (neural EGFL like 2)
- GIMAP7 (GTPase, IMAP family member 7)
- OR4D1 (olfactory receptor family 4 subfamily D member 1)
- S1PR4 (sphingosine-1-phosphate receptor 4)
- OR2A25 (olfactory receptor family 2 subfamily A member 25)
- CISH (cytokine inducible SH2 containing protein)
- FUT7 (fucosyltransferase 7)
- TRAF3IP3 (TRAF3 interacting protein 3)
- TNFRSF25 (TNF receptor superfamily member 25)
- ZNF101 (zinc finger protein 101)
- CDC25B (cell division cycle 25B)
- STMN3 (stathmin 3)
- PTGDR2 (prostaglandin D2 receptor 2)
- RASGRP1 (RAS guanyl releasing protein 1)
- SLC25A45 (solute carrier family 25 member 45)
- TKTL1 (transketolase like 1)
- CA5B (carbonic anhydrase 5B)
- TRABD2A (TraB domain containing 2A)
- ANXA2R (annexin A2 receptor)
- IL2RG (interleukin 2 receptor subunit gamma)
- LCK (LCK proto-oncogene, Src family tyrosine kinase)
- LAIR2 (leukocyte associated immunoglobulin like receptor 2)
- NOSIP (nitric oxide synthase interacting protein)
- TCF7 (transcription factor 7)
- GRAP2 (GRB2 related adaptor protein 2)
- ITGB7 (integrin subunit beta 7)
- TRADD (TNFRSF1A associated via death domain)
- BTN3A2 (butyrophilin subfamily 3 member A2)
- EVL (Enah/Vasp-like)
- CCR7 (C-C motif chemokine receptor 7)
- GZMM (granzyme M)
- TESPA1 (thymocyte expressed, positive selection associated 1)
- TBC1D10C (TBC1 domain family member 10C)
- GIMAP5 (GTPase, IMAP family member 5)
- ICAM3 (intercellular adhesion molecule 3)
- RNF157 (ring finger protein 157)
- LDLRAP1 (low density lipoprotein receptor adaptor protein 1)
- RCAN3 (regulator of calcineurin 3)
- GIMAP1 (GTPase, IMAP family member 1)
- GIMAP4 (GTPase, IMAP family member 4)
- GBP5 (guanylate binding protein 5)
- CLEC2D (C-type lectin domain family 2 member D)
- CYLD (CYLD lysine 63 deubiquitinase)
- BCL2 (BCL2 apoptosis regulator)
- PLD6 (phospholipase D family member 6)
- CD247 (CD247 molecule)
- CD3D (CD3 delta subunit of T-cell receptor complex)
- LIMD2 (LIM domain containing 2)
- ACAP1 (ArfGAP with coiled-coil, ankyrin repeat and PH domains 1)
- PTGER2 (prostaglandin E receptor 2)
- SKAP1 (src kinase associated phosphoprotein 1)
- SFI1 (SFI1 centrin binding protein)
- LEF1 (lymphoid enhancer binding factor 1)
- CXCR3 (C-X-C motif chemokine receptor 3)
- MFNG (MFNG O-fucosylpeptide 3-beta-N-acetylglucosaminyltransferase)
- ARHGAP15 (Rho GTPase activating protein 15)
- BCL11B (BCL11 transcription factor B)
- IL32 (interleukin 32)
- SAMD3 (sterile alpha motif domain containing 3)
- SPNS3 (SPNS lysolipid transporter 3, sphingosine-1-phosphate (putative))
- ABCD2 (ATP binding cassette subfamily D member 2)
- FBXL8 (F-box and leucine rich repeat protein 8)
- TRAT1 (T cell receptor associated transmembrane adaptor 1)
- IKZF1 (IKAROS family zinc finger 1)
- DGKA (diacylglycerol kinase alpha)
- SNX20 (sorting nexin 20)
- GIMAP2 (GTPase, IMAP family member 2)
- RASA4B (RAS p21 protein activator 4B)
- UTS2 (urotensin 2)
- IL12RB1 (interleukin 12 receptor subunit beta 1)
- APBA2 (amyloid beta precursor protein binding family A member 2)
- CORO1A (coronin 1A)
- CENPK (centromere protein K)
- SELL (selectin L)
- IL27RA (interleukin 27 receptor subunit alpha)
- PRKCQ (protein kinase C theta)
- BIN2 (bridging integrator 2)
- DENND2D (DENN domain containing 2D)
- ARHGEF1 (Rho guanine nucleotide exchange factor 1)
- SLFN12L (schlafen family member 12 like)
- FBXL16 (F-box and leucine rich repeat protein 16)
- PSMB9 (proteasome 20S subunit beta 9)
- PIK3IP1 (phosphoinositide-3-kinase interacting protein 1)
- BTN3A1 (butyrophilin subfamily 3 member A1)
- HRH4 (histamine receptor H4)
- SATB1 (SATB homeobox 1)
- PRKCA (protein kinase C alpha)
- JAK3 (Janus kinase 3)
- SUSD3 (sushi domain containing 3)
- CD6 (CD6 molecule)
- GPSM3 (G protein signaling modulator 3)
- TTC39C (tetratricopeptide repeat domain 39C)
- ATP8B2 (ATPase phospholipid transporting 8B2)
- TXK (TXK tyrosine kinase)
- THEM4 (thioesterase superfamily member 4)
